DrugBank Drug Targets
Organism: Homo sapiens
Source: Harmonizome
Sets of proteins targeted by drugs by manual literature curation

## 3,7-BIS(DIMETHYLAMINO)PHENOTHIAZIN-5-IUM
An organic cation that is the conjugate acid of 3,7-bis(dimethylamino)phenothiazine. (Chemical Entities of Biological Interest Ontology, CHEBI_43830)
Genes: ACHE

## Torasemide
An N-sulfonylurea obtained by formal condensation of [(3-methylphenyl)amino]pyridine-3-sulfonic acid with the free amino group of N-isopropylurea. (Chemical Entities of Biological Interest Ontology, CHEBI_9637)
Genes: CYP2C19, CYP2C8, CYP2C9, PTGS1, SLC12A1

## 5-Hydroxymethyl-Chonduritol
Genes: AMY1A, AMY2A, AMY2B

## Clomifene
Genes: CYP11A1, CYP19A1, CYP1A1, CYP2A6, CYP2E1, ESR1

## CHF 4227
Genes: ESR1, ESR2

## ING-1
Genes: EPCAM

## Bendroflumethiazide
A sulfonamide consisting of 7-sulfamoyl-3,4-dihydro-2H-1,2,4-benzothiadiazine 1,1-dioxide in which the hydrogen at position 6 is substituted by a trifluoromethyl group and that at position 3 is substituted by a benzyl group. (Chemical Entities of Biological Interest Ontology, CHEBI_3013)
Genes: CA1, CA2, CA4, KCNMA1, SLC12A3, TPMT

## BNP-166
Genes: IL1B

## Pyrimethamine
Genes: CYP2C8, CYP2C9, CYP2D6, DHFR

## SLV319
Genes: CNR1

## 4-(2-AMINOETHYL)BENZENESULFONYL FLUORIDE
Genes: ATP6V1B2, GAPDH

## (2Z)-N-biphenyl-4-yl-2-cyano-3-cyclopropyl-3-hydroxyprop-2-enamide
Genes: DHODH

## PH-284
Genes: AVPR1A, AVPR1B

## Ancrod
Genes: FGA

## Atazanavir
Genes: ABCC1

## P-(2'-Iodo-5'-Thenoyl)Hydrotropic Acid
Genes: PTGS1

## Desmoteplase
Genes: PLG

## 5-Thio-a/B-D-Mannopyranosylamine
Genes: MAN2A1

## (R)-1-(4-(4-(HYDROXYMETHYL)-1,3,2-DIOXABOROLAN-2-YL)PHENETHYL)GUANIDINE
Genes: F11

## AT2220
Genes: GAA

## Chlorotrianisene
Genes: CYP19A1, ESR1

## Lomustine
Genes: STMN4

## Tizanidine
2,1,3-Benzothiadiazole substituted at C-4 by a Delta(1)-imidazolin-2-ylamino group and at C-4 by a chloro group. It is an agonist at alpha2-adrenergic receptor sites. (Chemical Entities of Biological Interest Ontology, CHEBI_63629)
Genes: ADRA2A, ADRA2B, ADRA2C, CYP1A2, NISCH

## Pentostatin
Genes: ADA

## Trimethaphan
Genes: BCHE, CHRNA10

## Raltitrexed
Genes: FPGS, TYMS

## APD125
Genes: HTR2A

## Lepirudin
Genes: F2

## Clofazimine
Genes: ABCB11

## Triamcinolone
A C21-steroid hormone that is 1,4-pregnadiene-3,20-dione carrying four hydroxy substituents at positions 11beta, 16alpha, 17alpha and 21 as well as a fluoro substituent at position 9. Used in the form of its 16,17-acetonide to treat various skin infections. (Chemical Entities of Biological Interest Ontology, CHEBI_9667)
Genes: BCHE, NR3C1, PTGS2, SERPINA6

